ogg1
Homo sapiens, Harmonizome dataset GeneRIF Biological Term Annotations

8-oxoguanine DNA glycosylase. This gene encodes the enzyme responsible for the excision of 8-oxoguanine, a mutagenic base byproduct which occurs as a result of exposure to reactive oxygen. The action of this enzyme includes lyase activity for chain cleavage. Alternative splicing of the C-terminal region of this gene classifies splice variants into two major groups, type 1 and type 2, depending on the last exon of the sequence. Type 1 alternative splice variants end with exon 7 and type 2 end with exon 8. All variants share the N-terminal region in common, which contains a mitochondrial targeting signal that is essential for mitochondrial localization. Many alternative splice variants for this gene have been described, but the full-length nature for every variant has not been determined. [provided by RefSeq, Aug 2008] (NCBI Entrez Gene Database, 4968)

Set type: biological term
Association: gene-biological term associations from literature-supported statements describing functions of genes
Measurement: association by literature curation

Genes (35):
ACO2 ADORA2A APEX1 APTX BRAF CASP9 ERCC1 ERCC2 ERCC5 ERCC6 GSTM1 GSTP1 GSTT1 HAP1 MUTYH NEIL1 NFE2L2 NFYA NUDT1 OGG1 PARP1 RAD52 RELA RPS3 SIRT3
SOD2 SP1 TAF5 TNF TP53 TSC2 XPC XRCC1 XRCC3 XRCC4
